Lymphoma_DiLisio10_173genes
Homo sapiens, GeneSigDB

Table S4. Positive MiRNAs in cell lines Results of SAM analysis of all 470 HumanmiRs in eight MCL cell lines. Columns indicate gene ID  ranking score  global magnitude of change and probability (FDR). 

Tissue: Lymphoma
Study organism: Human
Platform: miRNA Array
Source paper: PMID 20485376, TableS41

Genes (157):
HSA-MIR-220A, MIR1-1, MIR100, MIR105-1, MIR106A, MIR106B, MIR10B, MIR124-1, MIR125B1, MIR126, MIR127, MIR128-1, MIR130B, MIR133A1, MIR133B, MIR134, MIR136, MIR141, MIR148A, MIR149, MIR154, MIR15B, MIR17, MIR181A1, MIR181C,
MIR181D, MIR182, MIR183, MIR18A, MIR193B, MIR199B, MIR19A, MIR19B1, MIR200A, MIR202, MIR204, MIR205, MIR206, MIR20A, MIR20B, MIR210, MIR212, MIR217, MIR218-1, MIR219A1, MIR23B, MIR25, MIR27A, MIR27B, MIR299,
MIR301A, MIR302A, MIR30A, MIR32, MIR324, MIR325, MIR338, MIR339, MIR33A, MIR345, MIR34B, MIR362, MIR365A, MIR369, MIR373, MIR376C, MIR378A, MIR379, MIR409, MIR410, MIR412, MIR422A, MIR424, MIR425, MIR433,
MIR449A, MIR450A1, MIR452, MIR454, MIR487B, MIR489, MIR491, MIR492, MIR494, MIR500A, MIR501, MIR502, MIR503, MIR505, MIR506, MIR507, MIR508, MIR509-1, MIR512-2, MIR514A1, MIR515-2, MIR516A1, MIR517B, MIR518C, MIR518D,
MIR518E, MIR518F, MIR519B, MIR519E, MIR520D, MIR520E, MIR525, MIR526A1, MIR532, MIR545, MIR548D1, MIR551B, MIR553, MIR556, MIR574, MIR576, MIR580, MIR585, MIR596, MIR597, MIR601, MIR602, MIR604, MIR607, MIR608,
MIR611, MIR614, MIR616, MIR617, MIR618, MIR621, MIR624, MIR629, MIR630, MIR632, MIR635, MIR637, MIR639, MIR642A, MIR644A, MIR645, MIR647, MIR648, MIR650, MIR651, MIR658, MIR662, MIR769, MIR770, MIR9-1,
MIR92A1, MIR92B, MIR93, MIR95, MIR96, MIR98, MIR99A
